# regulation of neurotransmitter receptor transport, endosome to postsynaptic membrane

Organism: Xenopus tropicalis
Source: Gene Ontology annotations
Aspect: biological process
Evidence codes: IBA biological aspect of ancestor

Any process that modulates the frequency, rate or extent of the directed movement of neurotransmitter receptor from the postsynaptic endosome to the postsynaptic membrane in transport vesicles.

Genes annotated directly (1):
- gripap1 (GRIP1 associated protein 1): involved in, IBA

Identifier: GO:0099152
Parent terms: is a regulation of biological quality; is a regulation of protein localization to synapse; is a regulation of receptor localization to synapse; is a regulation of endosome to plasma membrane protein transport
Regulates: regulates neurotransmitter receptor transport, endosome to postsynaptic membrane
